Organism: Homo sapiens
Source: Harmonizome dataset CCLE Cell Line Gene CNV Profiles
Set type: cell line
Association: gene-cell line associations by copy number variation of gene across cell lines
Measurement: copy number variation by microarray

High copy number (12):
- MYCN (MYCN proto-oncogene, bHLH transcription factor)
- MYCNOS (MYCN opposite strand)
- OR2T35 (olfactory receptor family 2 subfamily T member 35 (gene/pseudogene))
- MIR3156-3 (microRNA 3156-3)
- RUBCN (rubicon autophagy regulator)
- NAT8B (N-acetyltransferase 8B (putative, gene/pseudogene))
- DNAJC15 (DnaJ heat shock protein family (Hsp40) member C15)
- ALMS1P1 (ALMS1 pseudogene 1)
- FBXO10 (F-box protein 10)
- POLR1E (RNA polymerase I subunit E)
- GPC6 (glypican 6)
- LOC220729

Low copy number (1515):
ACOT11, QSER1, SLC35E2B, MMP23B, MMP23A, ALDH3A1, MFAP2, MTCH2, ZNF121, SLC35E2A, CDK11A, CDK11B, LOC100507634, MIR4422, CYP2A7, TMEM135, IFI44, IFI44L, GNG5, RPF1, UOX, TTC22, DKFZP434J0226, IGFL2, HSPA14,
PARP8, TM2D1, MIR4711, CYP2J2, PLPP3, PRKAA2, MIR1262, RPE65, DEPDC1, LCN2, TOMM40, NECTIN2, APOE, TACSTD2, LHX8, ASB17, TNIK, SNORD45A, SNORD45C, SAMD13, ACADM, DNAJB4, GIPC2, FUBP1, NEXN,
PIGK, IGFL3, IGFL4, SIGLEC5, SSX2IP, MIR4423, DNASE2B, MCOLN3, IQGAP1, MIR320E, FKRP, STRN4, TMEM160, ZC3H4, SLC1A5, SAE1, IGFL1, TTLL7, FAM151A, SNAR-E, AP2S1, USP24, INAFM1, ALG6, FOXD3,
DLEU2L, USP1, L1TD1, ITGB3BP, LOC646626, BCL10, C1orf52, ANKRD13C-DT, SRSF11, CTH, ANKRD13C, ZRANB2-DT, ZNF284, LOC100379224, ZNF225, ZNF224, ZNF234, C8B, MIR4531, CEACAM19, CEACAM16, BCL3, IGSF23, APOC2, BLOC1S3,
CLPTM1, TRAPPC6A, APOC4-APOC2, RELB, CLASRP, APOC4, APOC1, GEMIN7, APOC1P1, ZNF296, PPP1R37, BCAM, CBLC, MYSM1, SNRPD2, QPCTL, FBXO46, MIR642B, MIR642A, GIPR, MSH4, RABGGTB, SNORD45B, ZZZ3, USP33,
JUN, MIR4794, CDC20, MED8, MPL, ELOVL1, HYI, ARTN, LOC388553, DMWD, SIX5, RSPH6A, DMPK, SYMPK, NANOS2, NOVA2, FOXA3, IRF2BP1, MYPOP, CCDC61, MIR769, PGLYRP1, BBC3, MIR3190, MIR3191,
MCOLN2, RNU5D-1, RNU5E-1, ADGRL4, CAPZB, SLC39A13, MIR3671, MIR101-1, INSL5, MIR3117, SERBP1, PNMA8B, PNMA8A, IL12RB2, GADD45A, NPAS1, PRKD2, PTGIR, DACT3, GNG8, DACT3-AS1, ARHGAP35, DYNLT5, IL23R, DIRAS3,
KDM4A-AS1, KDM4A, EXOC3L2, TTC4, CCDC9, MIR186, ZRANB2, C1orf87, ANGPTL3, ATG4C, HOOK1, EFCAB7, SYDE2, ZNF112, ZNF235, ZNF233, ZNF227, PRKACB, PIN1P1, PGM1, LRRC40, ZNF155, ZNF221, ZNF222, ZNF230,
ZNF226, FYB2, SLC35D1, ZNF229, ZNF180, PVR, NKPD1, GPR4, EML2, MIR330, EML2-AS1, RIMKLA, ZMYND12, PPCS, ZNF45, ZNF223, PPIH, YBX1, LOC100129924, C1orf50, P3H1, CLDN19, SVBP, ERMAP, DMAP1,
C8A, JUN-DT, CCDC24, B4GALT2, SLC6A9, ATP6V0B, SZT2, TIE1, CFAP57, TMEM125, EBNA1BP2, CFAP144, C1orf210, DPH2, ADGRL2, CTBS, ZNF691, MYT1L, DNAI4, C1orf141, CCDC8, PPP5D1P, GNG12, ST3GAL3, MFSD2A,
TMCO2, RLF, CAP1, ERCC1, POLR1G, PPM1N, FOSB, RTN2, PPP1R13L, DNAJB6, MROH7, MROH7-TTC4, ZNF285, OMA1, LINC01144, HPDL, MUTYH, TOE1, AKR1A1, MMACHC, PRDX1, CCDC163, NSUN4, FAAH, UQCRH,
NASP, RPS15AP10, CCDC17, PPP5C, TSPAN1, TMEM69, LRRC41, GPBP1L1, LURAP1, POMGNT1, KLHL27, MIR641, ZRANB2-AS1, TALDO1, EDN2, TMEM53, MIR5584, KIF2C, SNORD46, DYNLT4, BTBD19, PLK3, SNORD55, BEST4, SNORD38B,
SNORD38A, RPS8, UROD, HECTD3, EIF2B3, CYP2A6, CCNP, TTC9B, MAP3K10, FOXN1, SPAG5-AS1, SPAG5, RSKR, PIGS, UNC119, ALDOC, SLC13A2, DOCK7, PPY2P, NOS2, PYY2, YRDC, C1orf122, MANEAL, MTF1,
LYRM9, CEACAM22P, ERICH3, ST6GALNAC5, GUCA2B, LOC100505715, CCDC30, LGALS9, PTGFR, MIGA1, IPO13, LINC01555, LPAR3, DNAI3, AK4, MIER1, SGIP1, NDUFS5, BMP8A, SNORA55, HEYL, MYCL, PPT1, TRIT1, ZMPSTE24,
SLFNL1, CTPS1, SLFNL1-AS1, ZFP69B, CITED4, COL9A2, ZNF684, SCMH1, EXO5, NT5C1A, PABPC4, VASP, PPIEL, RAD54L, SERTAD1, SERTAD3, HIPK4, PRX, PLD3, PCSK9, ENOSF1, TMEM61, MIR4426, TGFB1, B9D2,
EXOSC5, TMEM91, BCKDHA, ARMH1, C10orf88, FAM24A, FAM24B, LOC399815, DMBT1L1, MIR5095, LINC00466, CYP2B7P, CCZ1B, AKT2, TRAF4, SNORD4B, NEK8, TLCD1, SNORD42A, ZNF428, SRRM5, ZNF576, CADM4, SEBOX, MIR4723,
SLC46A1, VTN, VMA12, SARM1, TNFAIP1, TMEM97, IFT20, KRT18P55, AIRIM, CDCA8, INPP5B, SF3A3, FHL3, UTP11, POU3F1, MEAF6, EPHA10, RSPO1, DNALI1, GNL2, MIR5581, SNIP1, KNCN, ZC3H12A, MKNK1-AS1,
ZNF404, NLK, CEACAM8, FPGT, IKZF5, PSTK, POLDIP2, LRRIQ3, PTCH2, GUCA2A, EVA1B, STK40, MNMIP1, CSF3R, MRPS15, OSCP1, KLF17, MGC27382, HIF3A, PPIE, MIR30E, NFYC-AS1, SLC2A1-DT, UBE2U, MAPK1,
PSG8, PSG3, MYCBP, RRAGC, GJA9-MYCBP, GJA9, RHBDL2, MACF1, MIR30C1, SMAP2, KCNQ4, MARK4, CKM, ZFP69, THRAP3, C19orf47, BLVRB, BSND, CYP2S1, RABAC1, ATP1A3, LYPD4, ERICH4, DMRTC2, ARHGEF1,
RPS19, CD79A, DMAC2, CEACAM7, AXL, B3GNT8, CYP2A13, CEACAM4, CEACAM21, PARS2, LOC100128714, LITATS1, MIR4522, WSB1, CUZD1, ATPAF1, C10orf120, FAM24B-CUZD1, MKNK1, MOB3C, TEX38, EFCAB14-AS1, CYP4Z2P, CYP4B1, CYP4A11,
PDZK1IP1, CYP4Z1, TAL1, FOXE3, FOXD2-AS1, FOXD2, MIA-RAB4B, RAB4B-EGLN2, EGLN2, SNRPA, RAB4B, MIA, CMPK1, ZMYM1, ZMYM6, SFPQ, GJB5, GJB4, DLGAP3, GJB3, GJA4, BLTP2, SDF2, IRGQ, PINLYP,
ETHE1, LYPD3, ZNF575, PHLDB3, SNORD4A, SNORD42B, RPL23A, PROCA1, SUPT6H, RAB34, NCDN, CLSPN, AGO1, ZMYM4, C1orf216, DMBX1, MIR4255, PLAUR, KCNN4, MIR4732, IRGC, SMG9, ERAL1, MIR451B, MIR451A,
MIR144, LINC01343, MIR3659, LYPD5, ZNF283, CEACAM20, CEACAM1, HSD52, BUB3, HMX2, PCAT19, PHC2, ZNF362, MIR3605, ZSCAN20, TRIM62, AK2, AZIN2, HPCA, TMEM54, HMGB4, ORC1, PRPF38A, CC2D1B, BTF3L4,
COL8A2, KTI12, ADPRS, MAP7D1, TUT4, ZFYVE9, GPX7, SHISAL2A, COA7, SLC2A1, ECHDC2, ZYG11A, PTPRF, RAVER2, RIMS3, TEKT2, PSMB2, TFAP2E, CALM3, HPCAL4, SKINT1L, ROR1, SHKBP1, TEX36-AS1, MAST2,
OAT, ABRAXAS2, GPR26, S100PBP, FLJ37035, TEX36, MMP21, LOC283038, EDRF1, UROS, CEACAM6, GRIK5, HNRNPUL1, CCDC97, ZNF574, CEACAM3, MIR4484, CEACAM5, BCCIP, ACTMAP, EFCAB14, TXNDC12, CYP4A22, LINC00853, MIR761,
RAB3B, TINAGL1, LINC01226, PEF1, TMEM35B, LOC653160, SMIM12, LRRC7, CFAP299, KIAA0319L, NFIA, PHF12, DHRS13, FLOT2, ERF, GSK3A, CXCL17, ZNF526, FNDC5, RNF19B, MAGOH, CZIB, CPT2, FOXJ3, CSMD2-AS1,
TRAPPC3, LSM10, NFYC, BMP8B, OXCT2, CACHD1, ZSWIM5, DMRTB1, SLC25A3P1, DIO1, YIPF1, IFT25, TMEM59, CYB5R5, MRPL37, MIR4781, LDLRAD1, TCEANC2, LRRC42, ACADSB, TBC1D3P5, OPA3, LTBP4, ORM2, NUMBL,
COQ8B, TESK2, SUGCT, TSLIG1, ZBTB8B, RBBP4, NKX1-2, FAM229A, TSSK3, AGO4, BSDC1, ZRANB1, EEF1AKMT2, FAM53B, NHSL3, YARS1, CHST15, CYP2G1P, DHX32, SPTBN4, FABP3, ITPKC, SERINC2, RNF11, HCRTR1,
MIR4296, FAM222B, TEX101, PRG1, AGO3, DEDD2, MYO18A, PIPOX, CRYBA1, MIR4254, COL16A1, MIR4323, LOC100505622, TP53I13, GIT1, ABHD15, CORO6, HMX3, LOC100507564, PODN, ZYG11B, FAM167B, DCDC2B, CCDC28B, EIF3I,
IQCC, TMEM234, MTMR9LP, NDC1, NDUFB8, HIF1AN, WNT8B, SLF2, KAZALD1, TWNK, MRPL43, SFXN3, MIR608, PDZD7, LZTS2, SEMA4G, ZCCHC17, SNRNP40, NKAIN1, TMEM39B, SEC31B, PTP4A2, KHDRBS1, CFAP58, MIR4482,
GSTO1, MIR609, MIR936, COL17A1, SFR1, SLK, SPOCD1, SYNC, ZBTB8A, HDAC1, MARCKSL1, TMEM145, CNFN, LIPE, POU2F2, MIR3941, PLEKHA1, ARMS2, NSMCE4A, TTC39A, ATE1, OSBPL9, DMBT1, DMRTA2, LRP2,
KCNIP2-AS1, KCNIP2, HPS6, MIR3158-1, MIR3158-2, OGA, FGF8, NPM3, POLL, FBXW4, DPCD, FAAHP1, SPMIP5, PNLIP, PNLIPRP1, PNLIPRP2, PNLIPRP3, CCDC172, VAX1, MIR3663, LBX1-AS1, LBX1, TLX1NB, TLX1, XRCC1,
SEZ6, ADGRB2, KLC3, ANKRD13B, DNAJC6, MIR423, MIR3184, NSRP1, SLC6A4, SNORA12, CHUK, BLOC1S2, BLMH, CWF19L1, OLMALINC, SCD, GOSR1, CYP2B6, LCK, LRP8, TXLNA, CDCP2, CFAP43, EMX2, EMX2OS,
KPNA6, FAM204A, NANOS1, PRLHR, TIAL1, BAG3, INPP5F, MIR4682, MCMBP, STN1, SLC5A9, INA, PCGF6, AK5, ADRA2A, RPL13AP6, RNF220, MIR4680, BBIP1, PDCD4-AS1, SMNDC1, SDC3, SNORD103C, PIK3R3, ADD3-AS1,
ADD3, CPXM2, CYP2F1, PAFAH1B3, PRR19, CIC, ERI3, BTBD16, CLRN3, PDZD8, NRDC, SLC25A28, CUTC, NKX2-3, ERLIN1, MIR2110, TDRD1, GPAM, ADRB1, MIR4483, PLEKHS1, DCLRE1A, NHLRC2, CASP7, ENO4,
HSPA12A, SNORA19, NPS, BTRC, INSYN2A, UQCRHL, CD177, NUFIP2, TBC1D29P, TMIGD1, PKD2L1, NECAP2, CPD, GRIK3, AKIRIN1, MECR, CROCCP3, NT5C2, SPEN-AS1, NUTM2G, SSBP3, ZDHHC6, PRDX3, RAB11FIP2, CALHM3,
NEURL1, SEC23IP, TAF5, MIR1307, ATP5MK, ARHGAP6, COX15, ENTPD7, RPEL1, PUM1, TACC2, SMC3, XPNPEP1, DUSP5, SNORD103B, SNORD103A, MIR548D2, MIR548AA2, EIF3A, SH3PXD2A-AS1, MEGF8, PDCD4, GOT1, CNNM1, FOXI2,
PATJ, EPS15, CYP4X1, CPN1, MKI67, TMEM200B, NOLC1, PPRC1, LDB1, ELOVL3, PITX3, DNMBP-AS1, MIR146B, TRUB1, HABP2, FHIP2A, SHTN1, KCNK18, VWA2, MIR4523, SHOC2, SH3GL1P2, SRARP, SZRD1, EFCAB5,
SCP2, DDI2, SLC25A34, FBLIM1, AS3MT, CYP17A1, ACTR1A, PLEKHM2, AGMAT, PAX2, CPLANE2, ARHGEF19, DNAJC16, PTGER3, SFXN4, MIR4681, DENND10, CACUL1, CTRC, CASP9, EFHD2, EPHA2, MATN1-AS1, STIL, CELA2B,
WDR11, FANK1, TMEM98, SRSF4, ARMH3, ABCC2, NFKB2, PSD, FBXL15, C10orf95-AS1, C10orf95, CUEDC2, SLC68A1, GFRA1, SNORD99, SNORA61, SNHG12, SNORA16A, SNORA44, RAB42, RNU11, TRNAU1AP, NRAP, TAF12, OPRD1,
KSR1, ZBTB17, CRLF3, EYS, SLC18A2, ARGFXP2, RHOT1, TMEM82, PTPRU, MIR632, BORCS7-ASMT, BORCS7, CNNM2, SUFU, C17orf75, LOC100288069, FBXO42, LHPP, TNNI3K, TMEM51-AS1, ACSL5, FHAD1, ATP5IF1, XKR8, DNAJC8,
RPA2, PPP1R8, SCARNA1, THEMIS2, STX12, EYA3, WDR11-DT, MIR4297, CTAGE7P, GLRX3, MATN1, MED18, DHRS11, MRM1, PIGW, GGNBP2, ZNHIT3, SESN2, YTHDF2, GMEB1, CCL2, CCL11, CCL8, PTPRE, EPB41,
DNMBP, MIR4295, TECTB, KANK4, SLFN14, PEX12, SNORD7, ZNF511, TUBGCP2, SPRN, CALY, MIR3944, FUOM, PRAP1, ECHS1, C1orf185, NLE1, RAD51D, FNDC8, SLC35G3, FGGY, UNC45B, SPEN, LRRC37BP1, ST6GALNAC3,
SRM, EXOSC10, PSMD11, CDK5R1, ANGPTL7, MTOR-AS1, MTOR, SLFN12L, ARL3, SFXN2, ZNF207, PRAMEF17, FPGT-TNNI3K, PRAMEF16, ELAVL4, IFI6, FGR, CCL16, CCL23, CCL15, CCL18, EBF3, C10orf143, CCL3, CELA2A,
PRAMEF19, LOC391003, GOLGA6L4, PRAMEF20, CCL7, LINC01168, AA06, PHACTR4, SPACA3, GBF1, CES1P1, NKX6-2, TAOK1, ADAM8, ZNF830, RFFL, LIG3, RAD51L3-RFFL, CCT6B, TMEM132E-DT, SCART1, AP2B1, TARDBP, MASP2, LINC01164,
BNIP3, PPP2R2D, TMEM51, MAD2L2, FBXO2, FBXO6, FBXO44, UBIAD1, LYZL6, CCL5, HEATR9, DISP3, TRIM8, MYO1D, MIR4695, ALDH4A1, TAS1R2, SLC9A9, LINC02870, PWWP2B, MIR378C, FAM76A, SMPDL3B, PTAFR, GSTO2,
SPATA6, CCL14, CCL15-CCL14, CD164L2, GPR3, CCDC186, DHCR24, NIPAL3, GRHL3, SRRM1, MIR4420, SDHB, ATP13A2, C10orf90, PADI6, PADI4, SYTL1, LOC644961, TMEM222, BEND5, RPL21P28, FGFR2, CIROZ, ADGRA1, LRRC27,
AFAP1L2, SSH2, RHBDL3, EMC1, TAF15, MMP28, PGBDF, RASL10B, GAS2L2, SLFN5, MRTO4, LOC100506730, TMEM132E, SH3GL1P1, LRRC37B, SUZ12, DRAXIN, RDM1, WBP1L, MIR4632, RNU6-48P, CFAP107, DHRS3, AADACL4, NPPA,
NPPA-AS1, NPPB, KIAA2013, KLHDC7A, ABR, IFFO2, PDPN, CCL4, TRABD2B, FCN3, MAP3K6, AHDC1, RCAN3AS, RCAN3, WASF2, STPG1, SNHG3, RCC1, WDTC1, SLC9A1, DFFA, SLFN11, CCL13, CCL1, CIMAP2,
UBR4, AKR7A2, SLC66A1, AKR7A3, TEFM, LEPROT, MTHFR, AGTRAP, PRAMEF12, AADACL3, CLCN6, TNFRSF1B, MIIP, CORT, CENPS-CORT, CENPS, PGD, VENTX, MIR202, KNDC1, UTF1, RGS10, RUNX3, ACTL8, PADI2,
LOC646471, MTFR1L, SELENON, PAQR7, AUNIP, RCC2, PADI3, DPRXP4, ADAP2, DPYSL4, MYOM3, ABLIM1, MIR378F, TCF7L2, PNRC2, AKR7L, PAOX, MIR4733, LDLRAP1, NBL1, SLFN12, SYF2, UTP6, COPRS, RSRP1,
LEPR, GUCY2GP, TNFRSF8, ATAD5, IFNLR1, TRNP1, TENT5B, FAM43B, PLA2G2D, CAMK2N1, MUL1, RNF186, LINC01141, PLA2G2E, OTUD3, PLA2G2C, PLA2G2F, UBXN10, VWA5B1, MIR3917, STMN1, GALE, LYPLA2, HMGCL, CNR2,
FUCA1, CLIC4, ARHGEF10L, RBM20, SLC30A2, TRIM63, PDIK1L, FAM110D, ZNF593, CNKSR1, CATSPER4, SH3BGRL3, CEP85, RNF135, IL22RA1, MGMT, RBP7, LZIC, NMNAT1, CTNNBIP1, CASZ1, MIR429, MIR200A, MIR200B, LDC1P,
LAPTM5, C1QTNF12, B3GALT6, FNDC10, MIB2, SRSF10, HNRNPR, VTI1A, ZNF436-AS1, ZNF436, LRRC38, MICOS10, MICOS10-NBL1, SLFN13, EXTL1, CPTP, TAS1R3, DVL1, INTS11, MXRA8, PUSL1, LINC01342, LOC284632, HIVEP3, HTRA1,
PLOD1, SCNN1D, HTR6, MFN2, KDF1, ACAP3, HP1BP3, SH2D5, CDA, KIF17, PIK3CD-AS1, PIK3CD, PINK1, PAFAH2, PLA2G2A, RPL11, ELOA, ID3, ELOA-AS1, PITHD1, MACO1, NEGR1-IT1, KLHL17, HES4, PLEKHN1,
PERM1, ASAP3, ISG15, NOC2L, SAMD11, NCMAP, PADI1, PSG1, CD52, UBXN11, PSG10P, RASA3, UBE4B, TNFRSF18, TTLL10, UBE2J2, SSU72, ATAD3A, TMEM240, HTR1D, MAN1C1, ZFHX3, TYW3, TEX46, LOC148413,
MRPL20, CCNL2, AURKAIP1, SLC1A7, VWA1, ANKRD65, TMEM278, MIR1976, RPS6KA1, HMGN2, PAX7, SFN, NUDC, DDOST, CASC2, E2F2, PIGV, ZDHHC18, MIR193A, MIR4725, MIR365B, LOC100130417, SLC2A7, PSG7, PSG6,
CRYBG2, SH3PXD2A, LOC100289650, KIF1B, WLS, SDF4, TNFRSF4, C1QA, EPHA8, ZBTB40, MIR4684, SUZ12P1, ATAD3C, ATAD3B, DHDDS, WNT4, TMEM50A, NR0B2, GPATCH3, GPN2, PLPP4, LDLRAD2, LOC100506801, PLA2G5, NBEAL1,
CSMD2, TCEA3, FAM41C, ENO1-AS1, ZNF683, ENO1, LIN28A, PSG11, RAP1GAP, GPR157, MIR34A, SLC2A5, JAKMIP3, STK32C, MIR3115, KDM1A, C1QC, MIR4253, SPATA21, MIR4724, LINC00339, CDC42, ALPL, EIF4G3, ARID1A,
MST1L, TMCO4, CROCC, PSG2, ATRNL1, CA6, MTRNR2L1, GNG12-AS1, PRDM2, FRG2B, PDE4B, PPP2R2B, IGSF21, CRYZ, TMEM52, CALML6, INPP5A, FAM27E5, MDS2, CELA3B, USP48, MST1P2, GRK5, FAM106C, LMTK2,
GNB1, NBPF3, FLJ36000, ZNF287, ZNF624, VAMP3, RAB11FIP4, FAM131C, TMEM201, MIR548Q, SORCS1, MIR1288, UBB, CENPV, SLC45A1

Gene list: KPNYN
Human neuroblastoma cell line. (BRENDA Tissue and Enzyme Source Ontology, BTO_0003546)
